GO Biological Process Annotations 2015
Organism: Homo sapiens
Source: Harmonizome

positive regulation of anoikis: TLE5, BRMS1, MYBBP1A, PTRH2
  Any process that activates or increases the frequency, rate or extent of anoikis. (Gene Ontology, GO_2000210)
regulation of lipoprotein lipid oxidation: APOD, LEP
  Any process that modulates the rate, frequency or extent of lipoprotein lipid oxidation. Lipoprotein lipid oxidation is the modification of a lipoprotein by oxidation of the lipid group. (Gene Ontology, GO_0060587)
box c/d snornp assembly: NUFIP1, PIH1D1, ZNHIT6
  The aggregation, arrangement and bonding together of proteins and a box C/D snoRNA to form a box C/D small nucleolar ribonucleoprotein (snoRNP) complex. (Gene Ontology, GO_0000492)
endothelin maturation: ECE1
  The process leading to the attainment of the full functional capacity of endothelin by conversion of Big-endothelin substrate into mature endothelin. (Gene Ontology, GO_0034959)
desmosome assembly: JUP, PKP2, PKP3, PRKCA
  A cellular process that results in the aggregation, arrangement and bonding together of a set of components to form a desmosome. A desmosome is a patch-like intercellular junction found in vertebrate tissues, consisting of parallel zones of two cell membranes, separated by an space of 25-35 nm, and having dense fibrillar plaques in the subjacent cytoplasm. (Gene Ontology, GO_0002159)
subpallium cell proliferation in forebrain: GLI3
  The multiplication or reproduction of subpallium cells in the forebrain, resulting in the expansion of a cell population. (Gene Ontology, GO_0022012)
pyrimidine deoxyribonucleoside catabolic process: DPYD
  The chemical reactions and pathways resulting in the breakdown of any one of a family of organic molecules consisting of a pyrimidine base covalently bonded to a sugar deoxyribose (a deoxyribonucleoside). (Gene Ontology, GO_0046127)
formaldehyde biosynthetic process: KDM3A
  The chemical reactions and pathways resulting in the formation of formaldehyde (methanal, H2C=O), the simplest aldehyde. (Gene Ontology, GO_0046293)
cellular response to hydroxyurea: ATRX, BLM, SPIDR
  Any process that results in a change in state or activity of a cell (in terms of movement, secretion, enzyme production, gene expression, etc.) as a result of a hydroxyurea stimulus. (Gene Ontology, GO_0072711)
l-asparagine biosynthetic process: ASNS
  The chemical reactions and pathways resulting in the formation of asparagine, (2S)-2-amino-3-carbamoylpropanoic acid. (Gene Ontology, GO_0070981)
retrotrapezoid nucleus neuron differentiation: PHOX2B
  The process in which a relatively unspecialized cell acquires specialized features of a neuron whose cell body resides in the retrotrapezoid nucleus. (Gene Ontology, GO_0061452)
inhibition of neuroepithelial cell differentiation: HES1, NODAL
  Any process that prevents the activation of neuroepithelial cell differentiation. Neuroepithelial cell differentiation is the process in which epiblast cells acquire specialized features of neuroepithelial cells. (Gene Ontology, GO_0002085)
regulation of ubiquitin-dependent endocytosis: VPS28
  Any process that modulates the frequency, rate or extent of ubiquitin-dependent endocytosis. (Gene Ontology, GO_2000395)
melanocyte migration: KIT, ZEB2
  The orderly movement of melanocytes from one site to another, often during the development of a multicellular organism. A melanocyte is a pigment cell derived from the neural crest. It contains melanin-filled pigment granules, which give a brown to black appearance. (Gene Ontology, GO_0097324)
misfolded protein transport: HDAC6, WFS1
  The directed movement of misfolded proteins in a cell, including the movement of proteins between specific compartments or structures within a cell. (Gene Ontology, GO_0070843)
viral release from host cell: IST1, PPIA, PPID, RAB7A, VPS4A, VPS4B
  The dissemination of mature viral particles from the host cell, e.g. by cell lysis or the budding of virus particles from the cell membrane. (Gene Ontology, GO_0019076)
gastric motility: DRD3, UCN
  The spontaneous peristaltic movements of the stomach that aid in digestion, moving food through the stomach and out through the pyloric sphincter into the duodenum. (Gene Ontology, GO_0035482)
adenine transport: SLC25A4, SLC25A5, VDAC3
  The directed movement of adenine, 6-aminopurine, into, out of or within a cell, or between cells, by means of some agent such as a transporter or pore. (Gene Ontology, GO_0015853)
antral ovarian follicle growth: ESR1, FOXO3, GPR149
  Increase in size of antral follicles due to cell proliferation and/or growth of the antral cavity. (Gene Ontology, GO_0001547)
pharyngeal arch artery morphogenesis: HES1
  The process in which the anatomical structures of a pharyngeal arch artery is generated and organized. The pharyngeal arch arteries are a series of six paired embryological vascular structures, the development of which give rise to several major arteries, such as the stapedial artery, the middle meningeal artery, the internal carotid artery and the pulmonary artery. (Gene Ontology, GO_0061626)
forebrain-midbrain boundary formation: PAX6
  The process whose specific outcome is the creation of the forebrain-midbrain boundary. (Gene Ontology, GO_0021905)
random inactivation of x chromosome: RLIM
  Compensating for the two-fold variation in X-chromosome:autosome ratios between sexes by a global inactivation of all, or most of, the genes on either the paternal or maternal X-chromosome in the XX sex. (Gene Ontology, GO_0060816)
purine ribonucleoside salvage: ADK, APRT, HPRT1, MTAP, PRTFDC1
  Any process which produces a purine nucleoside from derivatives of it, without de novo synthesis. (Gene Ontology, GO_0006166)
regulation of synaptic vesicle priming: NAPA, STX1A, STX1B, STXBP1, UNC13B
  Any process that modulates the frequency, rate or extent of synaptic vesicle priming. Synaptic vesicle priming is the formation of SNARE-containing complexes, bringing synaptic vesicle membrane and plasma membranes into close proximity and thereby facilitating membrane fusion. (Gene Ontology, GO_0010807)
nonassociative learning: DRD1, DRD5, MAPK8IP2, SHANK1
  A simple form of learning whereby the repeated presence of a stimulus leads to a change in the probability or strength of the response to that stimulus. There is no association of one type of stimulus with another, rather it is a generalized response to the environment. (Gene Ontology, GO_0046958)
common myeloid progenitor cell proliferation: FLT3, GSTP1, SAMD9L, UNCX
  The multiplication or reproduction of common myeloid progenitor cells, resulting in the expansion of a cell population. A common myeloid progenitor cell is a progenitor cell committed to the myeloid lineage. (Gene Ontology, GO_0035726)
blood vessel endothelial cell fate commitment: RBPJ
  The commitment of a cell to a blood vessel endothelial cell fate and its capacity to differentiate into a blood vessel endothelial cell. (Gene Ontology, GO_0060846)
negative regulation of serotonin uptake: GPM6B, NOS1, SNCA
  Any process that stops, prevents, or reduces the frequency, rate or extent of the directed movement of serotonin into a cell. (Gene Ontology, GO_0051612)
protein auto-adp-ribosylation: PARP10, PARP16, TNKS, TNKS2
  The ADP-ribosylation by a protein of one or more of its own amino acid residues, or residues on an identical protein. (Gene Ontology, GO_0070213)
axon midline choice point recognition: APP, ROBO1, ROBO2, ROBO3
  The recognition of molecules at the central nervous system midline choice point by an axon growth cone; this choice point determines whether the growth cone will cross the midline. (Gene Ontology, GO_0016199)
